Disease: autosomal dominant popliteal pterygium syndrome
Species: Homo sapiens
Database: GenCC gene-disease validity submissions
Identifier: MONDO:0007334

Genes (1):
- IRF6 (interferon regulatory factor 6): strong (autosomal dominant, Labcorp Genetics (formerly Invitae)) PMID:4019732 PMID:6928118; supportive (autosomal dominant, Orphanet) PMID:20301581; definitive (autosomal dominant, G2P) PMID:12219090 PMID:20803643; strong (autosomal dominant, PanelApp Australia) PMID:20301581
